# Non-homologous end-joining

Organism: Homo sapiens
Source: miEAA, KEGG mature

microRNAs (389):
hsa-miR-6715b-5p, hsa-miR-6809-3p, hsa-miR-16-5p, hsa-miR-302d-3p, hsa-miR-4478, hsa-miR-548am-5p, hsa-miR-4688, hsa-miR-326, hsa-miR-373-3p, hsa-miR-145-3p, hsa-miR-544b, hsa-miR-4642, hsa-miR-6506-5p, hsa-miR-6848-3p, hsa-miR-4722-3p, hsa-miR-4768-5p, hsa-miR-20b-5p, hsa-miR-3689b-3p, hsa-miR-4753-3p, hsa-let-7b-5p, hsa-miR-6858-5p, hsa-miR-885-3p, hsa-miR-4261, hsa-miR-6770-5p, hsa-miR-6832-5p,
hsa-miR-548d-5p, hsa-miR-758-5p, hsa-miR-3156-3p, hsa-miR-204-3p, hsa-miR-519d-3p, hsa-miR-610, hsa-miR-5093, hsa-miR-548as-5p, hsa-miR-615-3p, hsa-miR-548a-5p, hsa-miR-21-3p, hsa-miR-106b-5p, hsa-miR-6790-3p, hsa-miR-647, hsa-miR-4723-5p, hsa-miR-6778-5p, hsa-miR-4725-3p, hsa-miR-335-5p, hsa-miR-548ap-5p, hsa-miR-6785-5p, hsa-miR-505-3p, hsa-miR-4768-3p, hsa-miR-519d-5p, hsa-miR-548av-5p, hsa-miR-302a-3p,
hsa-miR-410-3p, hsa-miR-1277-5p, hsa-miR-5698, hsa-miR-6747-3p, hsa-miR-1231, hsa-miR-1253, hsa-miR-29a-5p, hsa-miR-1292-5p, hsa-miR-6748-3p, hsa-miR-3145-5p, hsa-miR-6731-5p, hsa-miR-24-3p, hsa-miR-23b-5p, hsa-miR-30b-3p, hsa-miR-29b-1-5p, hsa-miR-6129, hsa-miR-4645-3p, hsa-miR-548o-5p, hsa-miR-596, hsa-miR-4731-5p, hsa-miR-4745-5p, hsa-miR-6869-5p, hsa-miR-548j-5p, hsa-miR-1294, hsa-miR-335-3p,
hsa-miR-532-3p, hsa-miR-6893-5p, hsa-miR-671-5p, hsa-miR-6823-3p, hsa-miR-7153-3p, hsa-miR-1182, hsa-miR-6879-3p, hsa-miR-640, hsa-miR-4421, hsa-miR-545-5p, hsa-let-7f-5p, hsa-miR-2115-3p, hsa-miR-331-3p, hsa-miR-5589-5p, hsa-miR-7106-5p, hsa-miR-1273c, hsa-miR-548c-5p, hsa-miR-4769-3p, hsa-miR-665, hsa-miR-548w, hsa-miR-1233-5p, hsa-miR-7152-5p, hsa-let-7a-5p, hsa-miR-6821-3p, hsa-miR-3192-5p,
hsa-miR-99b-3p, hsa-miR-6800-3p, hsa-miR-5088-5p, hsa-miR-628-5p, hsa-miR-4481, hsa-miR-940, hsa-miR-766-3p, hsa-miR-6884-3p, hsa-miR-4795-5p, hsa-miR-885-5p, hsa-miR-545-3p, hsa-miR-130b-5p, hsa-miR-619-5p, hsa-miR-6124, hsa-miR-3170, hsa-miR-4293, hsa-miR-3184-5p, hsa-miR-3179, hsa-miR-3192-3p, hsa-miR-193b-5p, hsa-miR-6873-5p, hsa-miR-212-5p, hsa-miR-4721, hsa-miR-3934-5p, hsa-miR-423-3p,
hsa-miR-2110, hsa-miR-98-5p, hsa-miR-3175, hsa-miR-486-3p, hsa-miR-3925-5p, hsa-let-7e-5p, hsa-miR-500b-3p, hsa-miR-4722-5p, hsa-miR-4451, hsa-miR-378a-5p, hsa-miR-202-3p, hsa-miR-4726-3p, hsa-miR-4796-3p, hsa-miR-3120-5p, hsa-miR-3920, hsa-miR-34a-5p, hsa-miR-7113-5p, hsa-miR-548l, hsa-miR-548g-3p, hsa-miR-26b-5p, hsa-miR-6773-3p, hsa-miR-3150b-3p, hsa-miR-3160-5p, hsa-miR-3934-3p, hsa-miR-6772-3p,
hsa-miR-6749-3p, hsa-miR-764, hsa-miR-1914-5p, hsa-miR-149-3p, hsa-miR-520h, hsa-miR-6843-3p, hsa-miR-485-3p, hsa-miR-6780a-5p, hsa-miR-4251, hsa-miR-4633-3p, hsa-miR-548h-5p, hsa-miR-8054, hsa-miR-8055, hsa-miR-608, hsa-miR-6760-5p, hsa-miR-892c-5p, hsa-miR-1915-3p, hsa-miR-3689c, hsa-miR-7702, hsa-miR-215-5p, hsa-miR-7977, hsa-miR-190a-3p, hsa-miR-548ab, hsa-miR-548ay-5p, hsa-miR-218-2-3p,
hsa-miR-4528, hsa-miR-449b-5p, hsa-miR-511-5p, hsa-miR-1296-5p, hsa-miR-132-3p, hsa-miR-7855-5p, hsa-miR-324-3p, hsa-miR-6719-3p, hsa-miR-129-5p, hsa-miR-4640-5p, hsa-miR-548n, hsa-miR-520a-3p, hsa-miR-4755-5p, hsa-miR-4524b-3p, hsa-miR-515-5p, hsa-miR-6883-5p, hsa-miR-548aq-5p, hsa-miR-4733-5p, hsa-miR-4644, hsa-miR-5011-5p, hsa-miR-1324, hsa-miR-4446-5p, hsa-miR-193b-3p, hsa-miR-4784, hsa-miR-548b-5p,
hsa-miR-449c-5p, hsa-miR-34b-5p, hsa-miR-125a-3p, hsa-miR-7151-3p, hsa-miR-4646-5p, hsa-miR-6817-5p, hsa-miR-3529-5p, hsa-miR-6842-3p, hsa-miR-4639-3p, hsa-miR-6831-5p, hsa-miR-124-3p, hsa-miR-6727-3p, hsa-miR-186-3p, hsa-miR-3927-5p, hsa-miR-2909, hsa-miR-106a-5p, hsa-miR-192-5p, hsa-miR-6500-5p, hsa-miR-1296-3p, hsa-miR-6855-5p, hsa-miR-101-5p, hsa-miR-520g-3p, hsa-miR-6813-3p, hsa-miR-8085, hsa-miR-6077,
hsa-miR-6799-5p, hsa-miR-20a-5p, hsa-miR-506-5p, hsa-miR-6874-5p, hsa-miR-17-5p, hsa-miR-544a, hsa-miR-4762-3p, hsa-miR-4651, hsa-miR-604, hsa-miR-218-5p, hsa-miR-3613-3p, hsa-miR-423-5p, hsa-miR-6130, hsa-miR-559, hsa-let-7d-5p, hsa-miR-6884-5p, hsa-miR-4324, hsa-miR-3689a-3p, hsa-miR-498-5p, hsa-miR-6845-5p, hsa-miR-196a-3p, hsa-miR-651-3p, hsa-miR-302c-3p, hsa-miR-181b-5p, hsa-miR-4689,
hsa-miR-7111-5p, hsa-miR-877-3p, hsa-miR-183-5p, hsa-miR-6762-3p, hsa-miR-4448, hsa-miR-4306, hsa-miR-548ae-5p, hsa-miR-6780b-5p, hsa-miR-6127, hsa-miR-3929, hsa-let-7g-5p, hsa-miR-372-3p, hsa-miR-766-5p, hsa-miR-941, hsa-miR-484, hsa-miR-3154, hsa-miR-1976, hsa-miR-4446-3p, hsa-miR-134-3p, hsa-miR-375-3p, hsa-miR-128-3p, hsa-miR-5584-5p, hsa-miR-6795-5p, hsa-miR-4495, hsa-miR-3120-3p,
hsa-miR-6808-5p, hsa-miR-1252-3p, hsa-miR-324-5p, hsa-miR-4649-3p, hsa-miR-4314, hsa-miR-4322, hsa-miR-4296, hsa-let-7i-5p, hsa-miR-5006-3p, hsa-miR-302e, hsa-miR-6782-5p, hsa-miR-3936, hsa-miR-6504-3p, hsa-miR-6887-5p, hsa-miR-6133, hsa-miR-1224-3p, hsa-miR-379-5p, hsa-miR-3157-5p, hsa-miR-185-5p, hsa-miR-4269, hsa-miR-3927-3p, hsa-miR-4650-3p, hsa-miR-361-5p, hsa-miR-512-3p, hsa-miR-5699-3p,
hsa-miR-660-3p, hsa-miR-221-3p, hsa-miR-3124-3p, hsa-miR-548k, hsa-miR-3158-3p, hsa-miR-6890-5p, hsa-miR-6807-5p, hsa-miR-5089-5p, hsa-miR-1304-3p, hsa-miR-642a-5p, hsa-miR-99a-3p, hsa-miR-6840-3p, hsa-miR-92a-2-5p, hsa-miR-4514, hsa-miR-6743-5p, hsa-miR-6791-3p, hsa-miR-526b-3p, hsa-miR-526b-5p, hsa-miR-485-5p, hsa-miR-548bb-5p, hsa-miR-1200, hsa-miR-548av-3p, hsa-miR-4726-5p, hsa-miR-520e-3p, hsa-miR-1-3p,
hsa-miR-6829-3p, hsa-miR-4301, hsa-miR-122b-3p, hsa-miR-2682-5p, hsa-miR-4500, hsa-miR-1827, hsa-miR-491-5p, hsa-miR-3663-5p, hsa-miR-6870-5p, hsa-let-7c-5p, hsa-miR-3924, hsa-miR-6796-3p, hsa-miR-34c-5p, hsa-miR-548ak, hsa-miR-1273h-5p, hsa-miR-30a-5p, hsa-miR-23a-5p, hsa-miR-6762-5p, hsa-miR-5695, hsa-miR-7-5p, hsa-miR-140-5p, hsa-miR-4458, hsa-miR-548au-5p, hsa-miR-4692, hsa-miR-4271,
hsa-miR-7160-5p, hsa-miR-6779-5p, hsa-miR-4710, hsa-miR-93-5p, hsa-miR-302b-3p, hsa-miR-4742-5p, hsa-miR-519e-5p, hsa-miR-520c-3p, hsa-miR-4265, hsa-miR-548y, hsa-miR-6794-3p, hsa-miR-4279, hsa-miR-548i, hsa-miR-520b-3p, hsa-miR-4510, hsa-miR-4268, hsa-miR-539-3p, hsa-miR-4728-5p, hsa-miR-100-5p, hsa-miR-5087, hsa-miR-584-5p, hsa-miR-623, hsa-miR-4496, hsa-miR-27a-5p, hsa-miR-31-5p,
hsa-miR-3074-5p, hsa-miR-6512-5p, hsa-miR-6833-3p, hsa-miR-1229-3p, hsa-miR-4727-5p, hsa-miR-6830-3p, hsa-miR-520d-3p, hsa-miR-449a, hsa-miR-6764-5p, hsa-miR-5708, hsa-miR-548ar-5p, hsa-miR-2114-3p, hsa-miR-548ad-5p, hsa-miR-210-3p
